Organism: Homo sapiens
Source: Enrichr library Rummagene kinases
Set type: gene sets mined from supplementary tables of open-access papers
Resource: https://rummagene.com/

Genes (289):
GHRH PEDS1-UBE2V1 GNAS BMP7 DHX35 COMMD7 DEFB118 SLPI RBM39 SPATA2 LPIN3 PLAGL2 WFDC10A GSS SULF2 SEMG2 CHD6 YTHDF1 ERGIC3 B4GALT5 PRPF6 KCNQ2 SPINT4 CCN5 MAP1LC3A
ZHX3 SAMD10 JPH2 ZNF217 PTGIS DEFB124 LBP ZNFX1 DIDO1 RBM38 STX16 BCAS1 ROMO1 TOMM34 NCOA6 COX4I2 OPRL1 HM13 AURKA SNX21 SLC32A1 REM1 TFAP2C CEP250 CYP24A1
TTPAL SS18L1 PLTP SNTA1 TP53RK CBFA2T2 VSTM2L SALL4 MYBL2 TAF4 BHLHE23 PXMP4 NNAT PREX1 CHMP4B ZNF831 RBL1 PTPN1 TOP1 GATA5 SEMG1 NKAIN4 DBNDD2 SLC9A8 TCEA2
CDK5RAP1 ELMO2 HCK VAPB EIF2S2 SUN5 RALGAPB STK4 PTPRT WFDC3 RTEL1 ZFP64 PEDS1 DEFB115 MATN4 TGIF2 SLC35H1 SCAND1 NDRG3 ACTR5 ID1 ADA RGS19 ADIG MYT1
SRMS PIGT CTSZ WFDC5 SGK2 LSM14B ARFGAP1 NEURL2 SPAG4 GCNT7 DUSP15 RNF114 R3HDML SYCP2 EIF6 OSBPL2 TOX2 CABLES2 PROCR RAE1 CDH22 RAB22A DNAJC5 PPP1R3D GDF5
DNMT3B PCK1 EPB41L1 ZSWIM3 SLCO4A1 SAMHD1 MMP24 TP53TG5 SLC2A10 RBPJL RPN2 TPX2 TRPC4AP TGM2 RAB5IF SERINC3 DYNLRB1 CEBPB PIGU CHRNA4 RIMS4 LAMA5 ZGPAT PTK6 WFDC13
STAU1 TCFL5 PHF20 GMEB2 PCIF1 SYS1 WFDC10B ZNF512B SDC4 YWHAB NFS1 MMP9 RPS21 GDAP1L1 DEFB116 STMN3 EDEM2 SLC12A5 ACSS2 KIF3B PPDPF DEFB119 TPD52L2 PHACTR3 MYLK2
WFDC8 CSE1L SOX18 WFDC11 ZSWIM1 CTNNBL1 DDX27 HNF4A ADNP OGFR SACK1D PFDN4 MAFB CHMP4BP1 WFDC9 EYA2 TTLL9 PDRG1 ADRM1 XKR7 NFATC2 RALY POFUT1 NCOA3 SPINT3
COL20A1 PSMA7 KCNB1 CASS4 PKIG CD40 EMILIN3 KIAA1755 ATP5F1EP2 ZNF335 DPM1 GGT7 ASXL1 ARFRP1 NTSR1 WFDC12 FOXS1 BCL2L1 PPP1R16B CDH4 ARFGEF2 CSTF1 BLCAP DLGAP4 DNTTIP1
KCNG1 ZNF334 PARD6B ITCH ATP9A UCKL1 TP53INP2 ZMYND8 RPRD1B CTCFL MAPRE1 KCNK15 MOCS3 TNNC2 PMEPA1 PCMTD2 CBLN4 ZBTB46 NPEPL1 BIRC7 FITM2 SLC17A9 RBM12 ACOT8 DOK5
WFDC2 CPNE1 SNAI1 EDN3 DSN1 AHCY CDH26 EEF1A2 E2F1 TSHZ2 SRC ZBP1 NECAB3 BPI TUBB1 CTSA MYL9 ATP5F1E ZNF341 LIME1 COL9A3 PABPC1L PLCG1 MYH7B TM9SF4
NCOA5 MANBAL MC3R ASIP SLC13A3 DEFB123 HRH3 GTSF1L IFT52 SACK1C KCNS1 SPO11 SLA2 UBE2C

Set: PMC5951826-41598 2018 24982 MOESM8 ESM.xls-Table S7-Table S7 Results Of 316 Genes Located On 20Q11-20Q13 33 From Differential Expression Analysis Of AURKA-no-gain Vs AURKA-gain In TCGA CRC Samples AURKA
Study: PMC5951826
